# JEG-3

Organism: Homo sapiens
Source: Enrichr library DepMap CRISPR GeneDependency CellLines 2023
Set type: genes whose CRISPR knockout reduces the fitness of a cancer cell line
Resource: https://depmap.org/

Genes (441):
ACR, ADSS2, AMFR, ANKRD17, ANKRD40, ANKRD49, ANKRD54, ANKRD65, APC, ARF1, ARF6, ARID1A, ARID2, ARID3A, ARL10, ARL8A, ARMC10, ARMC6, ARPC5, ASB16, ASH2L, ATIC, ATP13A1, ATP1B3, ATP2B4,
ATP5MC2, ATXN7L3, BAP1, BBLN, BGLAP, BLM, BRAP, BRAT1, BRCA1, BRCA2, BRD1, C18ORF21, C1orf50, C1QTNF5, C9orf78, CACNB3, CASC3, CBLL1, CCDC137, CCIN, CD2BP2, CDC42SE1, CDK10, CEP55, CFDP1,
CHID1, CHKA, CHTF8, CHTOP, CILP2, CIP2A, CIT, CITED4, CKS2, CLK2, CNOT2, COASY, COIL, CORO6, COX11, COX4I1, COX5B, COX6C, COXFA4, CRYGD, CSH2, CTAG2, CTAGE9, CYB561, CYC1,
CYP27B1, CYP4F2, DCP2, DCPS, DDIT3, DDN, DDX19A, DIAPH3, DIDO1, DNAAF5, DNAJA1, DNAJC19, DOLK, DPH1, DPH2, DPY30, DYRK1A, EAF1, EDC4, EEF1D, EEFSEC, EGLN1, EHMT2, EIF2AK4, EIF4E2,
EIF5B, ELOF1, ENO1, ENSA, EP300, EPOP, EPS8L1, ERI1, EXOC4, EXOC8, FAAH, FAAP100, FAAP20, FAM117A, FAM50A, FBXO11, FDFT1, FERMT2, FOXN1, FRG2C, FUBP1, GART, GCN1, GLI1, GLI4,
GMNN, GOLGA6L6, GON4L, GPR137, GPX8, GREB1L, GTSE1, HAND1, HAPLN2, HIC2, HMGN1, HNRNPA1, HOXA11, HOXC9, HSBP1, HSD17B12, HSF1, HSF4, ICE2, IDH3A, IER3IP1, IL17D, IL4I1, IMMT, IMPDH2,
ING5, INHBE, INTS10, INTS14, INTS15, IRS2, ITGAV, JMJD6, JMJD8, KAT7, KATNA1, KATNB1, KCTD10, KDM1A, KIAA1143, KIF14, KIF18B, KIFBP, KLF16, KLF5, KMT2C, KRABD5, KRTAP10-9, KRTAP17-1, KRTAP19-6,
KRTAP5-1, LAGE3, LARP1, LCN8, LENG1, LENG8, LIN7C, LLPH, LRFN3, LRRC57, LTB4R2, MAF1, MAPK14, MAPRE1, MARCHF5, MARK2, MBD3, MBD6, MBTD1, MCMBP, MDH2, MDM2, MDM4, MEAF6, MED19,
MED7, METTL1, METTL15, METTL17, METTL23, MICOS10, MINDY2, MKI67, MKRN1, MPP2, MRE11, MRPL17, MRPL19, MRPL47, MRPL50, MRPL58, MRPS25, MRPS30, MRPS35, MSX2, MT1A, MT2A, MTHFD1, MTMR4, MUS81,
MYBL2, MYCN, MYO9B, MYSM1, MZT2B, NAF1, NAMPT, NASP, NCKAP1, NCOA4, NCOA6, NDE1, NDUFA13, NDUFA2, NDUFA3, NDUFA8, NDUFAF3, NDUFB6, NDUFS2, NFE2L2, NFKBIE, NISCH, NKX1-2, NME2, NMNAT1,
NPB, NR2C2AP, OAF, OR1E2, OR4K1, ORC3, PAQR4, PAQR6, PARD6B, PARS2, PCNT, PDCD5, PDCD6IP, PDCL, PDZK1IP1, PFAS, PGLS, PHF20, PI4KB, PIGH, PIK3R4, PLCB3, PLEKHG2, PNKP, POGZ,
POLH, POLQ, POT1, PPARGC1B, PPCDC, PPIH, PPM1D, PPP1R35, PPP6R3, PPY, PRADC1, PRB2, PRCC, PRDM10, PRKAG1, PRKCSH, PRKRIP1, PROCA1, PTCH2, PTK2, PTOV1, PTP4A1, PTTG1, PYM1, RAB10,
RAB6A, RABIF, RABL2B, RANBP3, RBM33, RFK, RLF, RNF123, RNF168, RNF24, RPP25L, RPRD1B, RRAGA, RRAGC, RREB1, RSAD1, RTTN, RXRA, SAFB, SCG5, SCNM1, SDHAF2, SEPHS2, SEPSECS, SETD1B,
SETD5, SETDB1, SFTA2, SGCA, SINHCAF, SLC16A3, SLC25A38, SLC25A41, SLC25A51, SLC35D1, SLC35D2, SLC38A1, SLC38A2, SLF2, SLX4, SMIM1, SNRNP48, SPAG9, SQLE, SREK1, SRRM2, ST3GAL1, STAC3, STEEP1, STIP1,
STK3, STUB1, SUCLG1, SVBP, TACC3, TADA2A, TCERG1, TECR, TEDC2, TFAP2C, THAP12, THOC6, TIGD5, TKT, TLCD1, TLN1, TMEM230, TMOD4, TMT1B, TMX2, TNNT2, TOR1AIP2, TOX4, TPM3, TPM4,
TRIM61, TRIM71, TRIP13, TRMT2A, TSC1, TSC2, TSPAN31, TTC14, TUBB3, TUBB4B, TUBD1, TUBE1, TUSC2, TXNDC9, TYRO3, UBE2H, UBE2S, UBE2V1, UBFD1, UCHL5, UCN, UNC119, UPF3A, USF2, UTP14A,
UXS1, VEZT, VMA21, VPS4A, VPS52, VPS54, VTI1B, WASF2, WDCP, WDR26, WDR37, WDR48, WDR62, WDR73, WDR88, WHAMM, WSB1, WSB2, XAGE3, XRCC1, XYLT2, YAP1, YEATS2, YJEFN3, YWHAG,
ZBTB2, ZC3H13, ZFAT, ZFP36L1, ZFP41, ZMYM4, ZNF143, ZNF217, ZNF236, ZNF281, ZNF559, ZNF593, ZNF730, ZNHIT1, ZNRD2, ZZZ3
